Renal Artery Stenosis
Homo sapiens, Enrichr library GeDiPNet 2023

Set type: genes associated with a disease
Resource: http://gedipnet.bicnirrh.res.in/

Genes (19):
LDLRAP1 ABCG5 APOB FIG4 KIF1B ABCG8 YY1AP1 SDHB SDHD PCSK9 VAC14 STAT1 TMEM127 MAX LDLR GDNF RET POU3F4 VHL
